Gene list: PMC4230043-Table3.XLSX-3M 24M Up-P-Adjusted Bonferoni 0 05
Species: Homo sapiens
Database: Enrichr library Rummagene signatures
Study: PMC4230043
Set type: gene sets mined from supplementary tables of open-access papers
Resource: https://rummagene.com/

Labelled up (58):
- AR (androgen receptor)
- CDX2 (caudal type homeobox 2)
- CEBPA (CCAAT enhancer binding protein alpha)
- CEBPB (CCAAT enhancer binding protein beta)
- EBF1 (EBF transcription factor 1)
- EHF (ETS homologous factor)
- ELF1 (E74 like ETS transcription factor 1)
- ELF5 (E74 like ETS transcription factor 5)
- ETS1 (ETS proto-oncogene 1, transcription factor)
- FEV (FEV transcription factor, ETS family member)
- FLI1 (Fli-1 proto-oncogene, ETS transcription factor)
- FOS (Fos proto-oncogene, AP-1 transcription factor subunit)
- FOSL1 (FOS like 1, AP-1 transcription factor subunit)
- FOSL2 (FOS like 2, AP-1 transcription factor subunit)
- FOXA1 (forkhead box A1)
- FOXH1 (forkhead box H1)
- FOXL1 (forkhead box L1)
- FOXO3 (forkhead box O3)
- FOXP1 (forkhead box P1)
- GATA2 (GATA binding protein 2)
- GATA3 (GATA binding protein 3)
- HNF1A (HNF1 homeobox A)
- HNF1B (HNF1 homeobox B)
- HSF1 (heat shock transcription factor 1)
- INSM1 (INSM transcriptional repressor 1)
- IRF1 (interferon regulatory factor 1)
- IRF2 (interferon regulatory factor 2)
- JUN (Jun proto-oncogene, AP-1 transcription factor subunit)
- JUNB (JunB proto-oncogene, AP-1 transcription factor subunit)
- JUND (JunD proto-oncogene, AP-1 transcription factor subunit)
- MAFF (MAF bZIP transcription factor F)
- MAFK (MAF bZIP transcription factor K)
- MEF2A (myocyte enhancer factor 2A)
- MEF2C (myocyte enhancer factor 2C)
- NFATC2 (nuclear factor of activated T cells 2)
- NFE2L2 (NFE2 like bZIP transcription factor 2)
- NFKB1 (nuclear factor kappa B subunit 1)
- NFYA (nuclear transcription factor Y subunit alpha)
- NR3C1 (nuclear receptor subfamily 3 group C member 1)
- POU2F2 (POU class 2 homeobox 2)
- PRDM1 (PR/SET domain 1)
- REL (REL proto-oncogene, NF-kB subunit)
- RELA (RELA proto-oncogene, NF-kB subunit)
- RUNX1 (RUNX family transcription factor 1)
- RUNX2 (RUNX family transcription factor 2)
- SOAT1 (sterol O-acyltransferase 1)
- SPI1 (Spi-1 proto-oncogene)
- SPIB (Spi-B transcription factor)
- SREBF2 (sterol regulatory element binding transcription factor 2)
- SRF (serum response factor)
- STAT1 (signal transducer and activator of transcription 1)
- STAT3 (signal transducer and activator of transcription 3)
- TBP (TATA-box binding protein)
- TCF7L2 (transcription factor 7 like 2)
- TEAD1 (TEA domain transcription factor 1)
- TRIM63 (tripartite motif containing 63)
- ZNF263 (zinc finger protein 263)
- ZNF354C (zinc finger protein 354C)
